Set: Postnatal Microcephaly
Species: Homo sapiens
Database: Harmonizome dataset DisGeNET Gene-Phenotype Associations
Description: Microcephaly (HP:0000252) with onset in the postnatal period, that is, the head circumference is in the normal range at birth but falls behind normal values later in development. (Human Phenotype Ontology, HP_0005484)
Link: https://www.disgenet.org/browser/0/1/0/C1847514
Set type: phenotype
Association: gene-phenotype associations curated from genetic association studies
Measurement: genetic association by data aggregation from genome-wide association and other genetic association studies

Genes (62):
SMC3, CHMP1A, RUSC2, MECP2, PSAT1, SLC2A1, RAB18, EEF1A2, UBE3A, SLC18A2, HSPD1, TBC1D24, NGLY1, DHFR, TMEM165, GPT2, UBA5, SCN9A, PAFAH1B1, FOXRED1, TRAPPC2L, MED17, VPS11, PARS2, GRIN2A,
SLC12A5, GLS, DPM2, HTRA2, TBC1D20, PUF60, PLEKHG2, CARS2, TRAPPC9, GABRB2, DOLK, JAM3, TAF2, CERT1, NEXMIF, PIGA, CACNA1B, NDUFA11, RHOBTB2, TRIO, COQ9, TBCD, DPM1, RAB3GAP2, CTNNA2,
MICOS13, PPT1, EFTUD2, ACTG1, COG2, SCN1A, ARNT2, CLTC, PLPBP, PCDH12, HNRNPR, WDR73
